CIAPIN1
Homo sapiens, miEAA, NPInter mature

microRNAs (21):
- hsa-miR-525-3p
- hsa-miR-520a-3p
- hsa-miR-516a-3p
- hsa-miR-193b-3p
- hsa-miR-362-3p
- hsa-miR-367-3p
- hsa-miR-4288
- hsa-miR-15a-3p
- hsa-miR-518f-3p
- hsa-miR-155-3p
- hsa-miR-518d-3p
- hsa-miR-520c-3p
- hsa-miR-30b-3p
- hsa-miR-7-2-3p
- hsa-miR-4270
- hsa-miR-526a-5p
- hsa-miR-632
- hsa-miR-329-3p
- hsa-miR-361-3p
- hsa-miR-759
- hsa-miR-7-1-3p
